# Dysmenorrhea

Organism: Homo sapiens
Source: DisGeNET, all sources
Class: Disease or Syndrome

Score 0.3 or more (2):
- AVP (arginine vasopressin)
- OXT (oxytocin/neurophysin I prepropeptide)

Score 0.1 to 0.3 (13):
CAV1, CYB5A, CYP17A1, FOS, INHBA, LMNA, PPARG, AIP, AGPAT2, BSCL2, GPR101, ANTXR1, CAVIN1

Score below 0.1, mostly text-mined (56):
MUC16, ANXA2, BDNF, CYP1A1, PTGS2, ALOX5, BGLAP, CD34, CGA, CGB3, CLCN3, CLTC, CREB1, CTNNB1, CYP2B6, CYP2D6, DNMT3B, ESR1, FCER2, MSTN, GSTM1, GSTT1, HIF1A, HTC2, CCN1,
IL1A, IL1RN, IL6, IL7, CXCL8, IL15, MEFV, MMP14, MOS, MT-CO2, NGF, NOS3, OTC, OXTR, SERPINE1, PCNA, PPIA, PTH, CCL11, SLC4A1, TNF, VEGFA, TRPV1, MYL12A, HPGDS,
CGB5, CGB8, MYL12B, PERCC1, MTCO2P12, LOC107987479

UMLS: C0013390
